Organism: Schizosaccharomyces pombe
Source: PomBase single-locus phenotype annotations

Genes whose perturbation gives this phenotype (4):
- ags1 (cell wall alpha-1,3-glucan synthase Ags1): mok1-664 (amino_acid_mutation, Not assayed or wild type, microscopy) PMID:10087262
- imp2 (F-BAR domain protein Imp2): imp2+ (wild_type, Overexpression, microscopy) PMID:9786952
- ppa2 (serine/threonine protein phosphatase PP2A catalytic subunit Ppa2): ppa2delta (deletion, microscopy) PMID:22267499; ppa2-D70N (amino_acid_mutation, Not assayed or wild type, microscopy) PMID:22267499
- ypa2 (serine/threonine-protein phosphatase 2A activator 2): ypa2delta (deletion, microscopy) PMID:22267499

Phenotype: dispersed filamentous actin
A physical cellular phenotype observed in the vegetative growth phase of the life cycle in which filamentous actin (F-actin) is present in a dispersed form in the cell. Normal F-actin structures (cables and cortical patches) may or may not also be present.
Identifier: FYPO:0006802
Synonyms: delocalised F-actin; delocalized F-actin; dispersed actin localization during vegetative growth; dispersed F-actin; dispersed filamentous actin during vegetative growth; dispersed filamentous actin in cell
Parent terms: is a abnormal actin cytoskeleton morphology during vegetative growth
